RNA Polymerase II Transcription R-HSA-73857
Homo sapiens, Enrichr library Reactome 2022

Set type: genes taking part in a curated pathway
Resource: https://reactome.org/download-data

Genes (1312):
EZH2, LSM11, KMT2B, ESR2, CCNE1, NUAK1, PRMT6, CNOT6L, NR5A1, ZNF554, ZNF774, MDM2, APAF1, RYBP, RICTOR, THOC5, ZNF256, OPRK1, ZNF257, CREBBP, ZKSCAN5, GRIN2B, ZNF208, RUNX3, ZNF382,
ZNF442, NOC2L, ZNF77, ZIK1, ANAPC7, FASN, PSME2, GPS2, ZNF138, ZNF140, SURF1, TCEA1, NABP1, INS, POMC, GAD2, EAF1, ZNF385A, ZNF749, TCF12, TGFA, ELOA2, PPP2CA, THOC7, ZNF490,
POLR2D, MED13, CPSF6, H3C13, ZNF697, ZNF704, AGRP, SRSF5, DDX39B, COX5A, YBX1, KRABD3, AGO4, TFAP2B, CDK1, TAF7, TRIM33, MTOR, ZFHX3, BANP, ZNF577, COX4I1, ZNF528, POLR2K, DNA2,
TIGAR, ZNF225, ZNF771, ZNF665, TAF2, RNGTT, RAD51, ZNF45, CSTF2, TWIST2, ARID1B, ZNF324B, ZNF28, HDAC1, GAD1, ZNF799, UBE2D3, RRM2, ZNF12, TAF7L, ZNF317, EHMT1, NCOR2, MEAF6, RAD17,
TFAP2E, PRKAA2, IL2, ZNF175, PRKAB2, CLDN5, E2F8, RNF34, PSMD3, BLK, MAX, CPSF7, NR1D2, ZFP1, RAD9B, ZNF678, PSMD10, CSTF3, BGLAP, ZNF729, ZFP30, ZNF223, TFDP1, ZNF571, ZNF383,
ZNF705D, ZNF143, H2BC12, ZNF135, DAXX, WWP1, CDC23, THOC2, RXRA, GPRIN1, ERCC3, APOE, BLM, TRIM63, PSMD4, ZNF454, ZNF839, KAT2A, ZNF286A, HAND2, MED25, ZNF331, RORA, SERPINA2, U2AF1L4,
MAP2K6, ZNF566, CCNT2, ZNF660, CASP10, SRRT, ZNF26, NR3C2, ZNF197, ZNF30, ZNF677, AKT2, COX6C, PCGF6, E2F5, RPRD2, ELOB, TAF11, ZNF544, SNAPC5, LEO1, YWHAB, GTF2E1, YY1, ITGA5,
HIPK1, ZNF479, FOXP3, YEATS4, RRAGC, MAGOH, MTA2, SUPT6H, ZNF71, REXO2, MED15, ZNF418, POLR1A, ZNF354A, RGCC, HDAC7, CPSF1, HNF1A, RRAGB, MED16, ZNF570, CNOT1, GATA1, KRABD5, STEAP3,
ZNF619, YES1, ARTN, ZNF583, ZNF398, RFC2, RB1, SGK1, YWHAE, U2AF2, INTS8, ZNF792, MDC1, NPY, ZNF510, TXNRD1, CNOT12, PLXNA4, SNRPE, RAD51D, CPSF3, THBS1, PSMC6, ZNF595, GTF2B,
TAF15, GLYAT, CTLA4, CXXC1, RFFL, SMAD1, ZNF248, CPSF4, ZNF471, PRDX5, ZNF212, ZNF154, AFF4, CNOT11, CDK12, PLK3, RPA3, YWHAH, PSMD14, RBBP4, CCN2, ZFP2, POLDIP3, ZNF605, ZNF585B,
WRN, RFC3, BRD2, GPX2, RNF111, ZNF641, ABCA6, TP53BP2, ALYREF, ZNF100, ARID2, YWHAQ, CDK4, COX14, KCTD1, TEAD2, FOXO3, ZNF568, PSMD5, ZNF473, RRAGA, ZNF500, ANAPC5, CCNA2, L3MBTL1,
SRSF4, RAD9A, FBXO32, NKX3-2, PPM1A, SP7, FIP1L1, ZNF433, MAF, TGIF2, ZNF429, ZNF586, ZNF430, ZNF136, CHD3, ANAPC11, RABGGTA, ZNF496, LRPPRC, KAT6A, MYBL2, ZNF195, NR0B1, DLX6, TP73,
RNF141, ZNF189, PRDX1, H2BC21, ZNF234, TXN2, ZNF732, ZNF517, IWS1, CTSV, CAV1, CDK13, ZKSCAN3, ZNF761, H2BC9, PSMD2, LAMTOR3, ZNF268, ZNF558, KDM5B, ZNF793, ZNF155, RORB, ZNF735, ESRRG,
POLR2I, NOTCH4, FOXO6, ANAPC15, TP53RK, TP53INP1, PSMC4, GTF2H4, TAF8, SNRPF, ZNF266, ESRRA, CHD4, ZNF484, PINK1, BCL2L14, ZNF211, ZNF565, MLST8, MED7, ZNF701, MAPKAPK5, H2BC11, CDC40, ATRIP,
INTS9, NOP2, ZNF721, WWTR1, ZKSCAN4, ZNF417, L3MBTL2, TOP3A, VEGFA, POLR2G, ZNF587, LGALS3, COX7A2L, ZNF562, UBE2D1, CDC26, NR1I2, H2AC20, FASLG, BRIP1, PPP2R1B, CCNC, MSX2, RARB, CRADD,
RETN, PMAIP1, SMARCA4, EED, ZNF711, MED14, MAPK11, USP2, LIFR, KMT2A, SRSF2, GATA3, RSPO3, ATXN3, ZNF420, PHC3, ITGAL, PSMA1, ACTL6B, KAT5, PIP4K2C, ZNF133, GATA4, ZNF441, E2F4,
DYRK2, RBBP7, PSMA8, GTF2F2, ZNF664, NFATC2, ZKSCAN1, PRKCB, TACO1, ZNF596, ZNF700, ZNF10, CHEK1, ZNF713, POLR1B, MOBP, FBXW7, ZNF324, ZNF772, CPSF2, ELL2, PSMB3, PAF1, BAX, ZNF582,
SRSF3, CSNK2A2, ZNF626, FKBP5, ZNF699, RABGGTB, DHX38, PRDX2, NFKB1, SESN1, SMARCE1, CDKN1B, ZNF23, ZNF25, GPAM, AKT1, AREG, CNOT6, JAG1, NELFA, MAML3, IGFBP3, CTSL, GADD45A, PSMB9,
ZNF157, SRSF11, ZNF668, RING1, MLLT1, ASH2L, ZNF714, NABP2, H2BC1, NCBP1, H2AB1, ZNF205, CTR9, INTS1, ZNF746, CAMK4, ZNF334, PSMD7, CCND1, PRKAG2, RTF1, UBA52, PCF11, HDAC10, ICE2,
NR2F1, PCBP4, ZNF589, SNRPD3, SIRT1, COL1A2, NR3C1, RRAGD, CNOT8, COX16, PRKAA1, DLX5, ZFPM1, ZNF529, RBX1, SOX9, ZNF160, TNFRSF18, FANCI, ZNF304, ZNF350, LMO1, ZNF727, FOXO1, KMT2D,
SMAD7, PRELID3A, ZNF486, ZNF114, ZNF675, SIN3A, CDK7, CSTF2T, ZNF606, MAPK14, ELOF1, RFC4, ZNF706, ZNF18, INTS3, BARD1, JUN, CDC73, ZNF782, RBPJ, HDAC5, ZNF689, H2AZ2, ZNF705G, H2AZ1,
PRKCQ, CAMK2D, ZNF724, SUPT5H, PRDM7, ZFP14, STAT1, ABL1, ZNF300, SMAD3, TCF7L2, BCL2L11, TGFB1, INTS6, SETD1A, ZNF557, GATAD2B, ERBB2, EIF4A3, RRM2B, ZNF551, MSH2, ZNF184, SNAPC3, THOC6,
CAMK2G, NRBF2, PERP, RORC, PSMD13, CDC25C, SUPT16H, ZNF302, H2AC19, ZNF337, ZSCAN25, STK11, PSMB6, ZNF274, FOXG1, NR5A2, CGB3, ZNF75D, ZNF333, ZNF347, ZNF778, SCMH1, ZNF200, NR2E1, PPARGC1B,
SMAD6, RHNO1, ZNF662, PRDM1, ZNF703, MED30, RELA, PSMD12, SNAPC1, ZNF506, ZNF543, HSPD1, HDAC3, PAX5, NELFCD, PPARG, COL1A1, SKP2, ZNF3, PTEN, ZNF615, UBB, ATAD2, ZNF561, ZNF37A,
SNW1, ZNF684, DDB2, ZNF480, HDAC11, PIDD1, INTS12, ZNF610, DDX39A, CNOT4, PMS2, ZNF875, MAGOHB, MDM4, ZNF285, GTF2A2, CBX3, ZNF563, COMMD3-BMI1, BRD7, CPAP, LAMTOR4, ZNF485, RBM8A, UCMA,
MBD4, ZNF431, FOS, TP53, FANCD2, ZNF607, ZNF552, TCF7, ANAPC2, ZNF671, RBL2, ZNF519, SERPINB13, PARP1, ZNF547, SRSF7, ZNF215, PLAGL1, MAPKAP1, BRCA1, SOCS3, NLRC4, PTPN11, KMT5A, BNIP3L,
ZNF705A, YAF2, PSMB1, ZNF785, NOTCH3, NELFB, PSME3, TMEM219, SNAPC2, SCO2, ZNF354C, IFNG, ZNF750, GSK3B, COX19, KCTD6, NR4A2, HEY2, ACTL6A, ZNF263, H2AC6, PAPOLA, WWOX, PSME1, NRBP1,
CITED4, MED23, ZNF667, USP7, ZNF791, AXIN1, RPS27A, RNPS1, CCNE2, COX20, TNRC6B, ZNF736, PHC1, ZNF786, PSMD6, NR1H2, DDIT3, BRPF3, CARM1, ZNF287, GLI3, CR1, TOPBP1, SKP1, PSME4,
ZNF101, GSR, RARA, CBFB, SEM1, ESRRB, MAPK1, HNF4G, SYMPK, MEN1, BTG2, TAF6, USP9X, DMAP1, SLU7, CEBPB, MGA, NFE2, AURKB, POU2F2, SUZ12, CDK5R1, PSMB8, ZNF124, PPP2R5C,
TNFRSF10D, ZNF624, SMAD4, PSMB2, SMARCC2, MEF2C, ZNF254, ZNF655, TAF12, PITX2, CDC16, CBX6, HDAC2, ELOC, ATP1B4, COX18, LSM10, UXT, SUMO1, CCNB1, POU4F1, CBX5, RMI1, H2BC17, COX6A1,
TSC1, AGO2, CCNG2, UBC, PSMC2, SRC, ING3, PSMB5, TAF13, ZNF461, VENTX, TFAP2D, ZNF770, H3-3B, LEF1, KCTD15, TXNIP, SNRPB, ZNF43, PSMD9, CYCS, AKT3, SUPT4H1, SMARCD2, YAP1,
CDKN2A, LBR, SMYD2, FZR1, ZNF585A, DEK, AGO1, RXRB, ZNF415, CSNK2B, SRSF1, TNFRSF10C, ZNF235, CCNA1, ZNF569, TBL1X, NCBP2, PML, SMARCA2, ZNF708, RBBP8, FOXO4, CNOT7, ARID1A, ANAPC1,
ANAPC10, PRKAG3, NUDT21, ZNF273, ITGBL1, CSF1R, CNOT3, TEAD4, HDAC8, PPARGC1A, MED10, TFAP2C, KAT2B, PSMA5, TP63, PRKAB1, PRMT5, NFYC, DDIT4, FURIN, PLK2, FYTTD1, TNRC6A, NPM1, CUL1,
GATA2, SSU72, MAML2, TRIM28, FANCC, ZNF443, RBFOX1, NR1D1, INTS10, ZNF730, TAF3, CHEK2, INTS11, ZNF14, POLR2E, ZNF559, BBC3, PSMB7, CDK8, PRKAG1, MPZ, SMARCD1, ZNF311, MRE11, SKIC8,
PSMC1, RNMT, MOV10, ZNF597, NEDD4L, ZNF679, DAND5, ZNF546, PBRM1, ZNF253, GATD3, SLC38A9, HIPK2, ZNF112, H2BC12L, RFC5, NCOR1, LDB2, TAF5, CASP1, ZNF726, PRMT1, ZNF224, RXRG, IL3,
SERPINE1, DPEP3, KMT2E, RBBP5, TP53AIP1, MED6, CAMK2A, H2AC7, ZNF169, H2BC5, ING5, ZNF716, ZNF226, CSF2, MED20, CDC27, ZNF688, INTS14, PPP2R1A, PSMC3, MED12, ZNF492, WDR33, KRABD4, ZNF446,
ZNF74, ZNF75A, TWIST1, CSTF1, ZNF560, ZNF99, ZNF692, MED27, NR2C2AP, BRD1, ZNF573, H2BC15, IL6, LAMTOR2, ANAPC4, CDK2, ZNF416, MYB, CTSK, RUNX2, ZNF92, ZNF564, SARNP, RAD50, RPTOR,
CBX2, CNOT2, PHC2, RARG, ZNF777, ZNF614, ZNF556, SRSF6, ZNF649, RUNX1, NR2C1, ZNF250, H2BC3, POLR2C, IRAK1, PPP1R13L, SSRP1, NKX2-5, ZNF79, TPX2, ZNF621, INTS13, ZNF483, NDRG1, PCGF5,
GTF2F1, PSMA6, INTS5, G6PC1, PPP1R13B, ZNF549, ZNF41, SMURF1, ZNF521, VDR, BIRC5, UBE2C, ZNF548, ZNF696, TNFRSF10A, ZNF233, SETD1B, H2AC4, SRRM1, CDK5, BID, SETD9, ZNF460, SREBF1, PHF20,
ZFP28, CASC3, GTF2H1, PRELID1, POLR2A, PCNA, ZNF540, ARID3A, PSMD8, PSMF1, ZSCAN32, ZNF773, UBE2S, POLR2L, ZC3H11A, ITCH, TAF1, ZNF426, MSTN, ELL, EXO1, CDC7, PDPK1, ITGA4, ZNF202,
CNOT9, ZNF514, ZNF776, PCK1, THOC3, UBL4A, ZNF70, PPM1D, BCL6, CTDP1, ANAPC16, SNRPG, ZNF320, ZNF764, ZNF354B, RHEB, ZNF669, ZNF680, DLL1, UBE2I, SESN3, ZNF804B, PSMC5, ZNF613, ZNF394,
NPPA, RBM14-RBM4, POU2F1, MED26, ZNF691, CCNG1, NELFE, MLH1, PSMA2, E2F6, NFYB, ZFP69, CCNH, IL2RA, TNRC6C, H2BC13, ZNF681, PSMB4, POU4F2, ICE1, HDAC4, CDKN1A, ESR1, GTF2H5, ZNF419,
RPRD1B, SPI1, GRIN2A, PHAX, SMARCC1, DGCR8, NR1I3, IGFBP1, NOTCH1, TBL1XR1, CITED2, CCND3, CHTOP, MNAT1, YWHAG, INTS7, TAF9B, ZNF282, TAF1L, SLC2A3, SIRT3, ELL3, TFAP2A, MAPK3, E2F1,
PIP4K2A, CREB1, PPARA, ZNF616, ZNF584, CAMK2B, ZNF707, SLC6A4, TTC5, NR2E3, ERCC2, GTF2H2, CBX8, NFYA, TAF10, BMP2, NR2C2, CITED1, NOTCH2, COX5B, NR1H4, PABPN1, WDR5, CNOT10, PSMD11,
SMARCD3, MAMLD1, STUB1, TP53I3, MED4, ZNF439, ZNF440, H2BC14, E2F7, H2AC14, CDK9, PCGF2, SLBP, H4C15, MED31, MAML1, HDAC9, NR0B2, ZNF445, SMARCB1, HEY1, ZNF670, MED24, ZNF436, POLR2F,
DPY30, PSMB10, JMY, GRIA2, CASP2, ATM, ITGA2B, TNFRSF10B, ZNF180, ZC3H8, ZNF737, MMP13, ZNF34, LAMTOR1, ZNF600, NR1H3, KMT2C, COX7B, BTG1, ZNF747, H3C7, ZFP37, IHH, TFDP2, INTS2,
POLR2B, MAP4K2, TSC2, ZNF343, PTPN4, GDNF, RPRD1A, CBX4, SNAPC4, LAMTOR5, CALM1, MECP2, GTF2H3, GLS2, TEAD1, ZNF425, PSMA7, ELOA, HDAC6, PIP4K2B, TAF9, CASP6, LUZP4, THRA, PRR5,
SMURF2, ZNF717, PGR, ZNF470, POLR2J, SKIL, TRIAP1, ZNF710, SIN3B, MYC, AGO3, ZNF432, PSMA3, CCNK, ZNF555, RMI2, SCO1, GATAD2A, RPAP2, POLR2H, PVALB, YWHAZ, SKI, CTNNB1, ZKSCAN7,
CHGA, ZNF676, PSMA4, ZNF267, UPF3B, RRAD, ZNF620, THOC1, ZNF740, TAL1, ZNF658, HUS1, EPC1, SST, TAF4, ZNF790, GNPDA1, INTS4, ZKSCAN8, TJP1, NR6A1, HIVEP3, PTPN1, GTF2A1, ZNF221,
H2AJ, ZNF738, LMO2, MLLT3, COX8A, ZNF718, CCNT1, PDZD2, OCLN, KLF4, ZNF19, NR4A3, SATB2, ZNF550, OPRM1, CDK6, ZNF682, CDKN2B, ZIM2, NR2F6, COLEC12, EP300, TBX5, AURKA, ZNF33A,
TCF7L1, ZNF709, GLI2, ELF2, TGIF1, GP1BA, RBL1, ZNF625, PPP2CB, PRKCA, ZNF213, ZNF17, PPARD, KIT, SRSF9, PIP4P1, SOX2, ZNF860, ZNF530, GTF2E2, SOCS4, PF4, GAMT, ZNF222, ZNF599,
H2AX, THRB, SMAD2, AIFM2, TEAD3, MED17, NRAS, ZNF214, RNASEH2A, CCND2, ZFP90, EGFR, TBP, MYL9, ZNF33B, CRH, U2AF1, ZNF567, ZFP69B, H2BC26, SESN2, ZNF627, ZNF775, ZNF611, H2BC4,
ZNF493, COX7C, TRPC3, RNF2, UBE2E1, NR4A1, EHMT2, ZIM3, MED8, ZNF227, PSMB11, COX6B1
